# Neoplasms, Second Primary

Organism: Homo sapiens
Source: Comparative Toxicogenomics Database

Marker or mechanism genes (6):
- CSF3 (colony stimulating factor 3): PMID 20026017
- RAD9A (RAD9 checkpoint clamp component A): PMID 21991345
- RARA (retinoic acid receptor alpha): PMID 19884644
- PML (PML nuclear body scaffold): PMID 19884644
- DAPK1 (death associated protein kinase 1): PMID 19874806
- GSTM1 (glutathione S-transferase mu 1): PMID 16703596

Identifier: MESH:D016609
